Organism: Homo sapiens
Source: Alliance of Genome Resources disease annotations
Evidence codes: IAGP association of genotype and phenotype

Associated genes (1):
- ATP6V0A2 (ATPase H+ transporting V0 subunit a2): implicated, IAGP

Disease: wrinkly skin syndrome
A syndrome characterized by sagging or wrinkly skin, reduced skin elasticity, delayed closure of the fontanel, typically mild developmental delay, and variable other skeletal, neurological and facial features that has material basis in homozygous or compound heterozygous mutation in the ATP6V0A2 gene on chromosome 12q24.31.
Identifier: DOID:0112171
Synonyms: WSS
Parent terms: is a autosomal recessive disease; is a syndrome; is a cutis laxa
